# QIMR-WIL

Organism: Homo sapiens
Source: Harmonizome dataset COSMIC Cell Line Gene Mutation Profiles
Set type: cell line
Association: gene-cell line associations by mutation of gene in cell line
Measurement: gene mutation by data aggregation

disease: leukemia, myeloblastic (Cell Line Ontology, CLO_0008680)

Genes (297):
GYS1, KRT10, ACAN, FUCA2, AASS, MAP4K1, CDK5RAP2, GBF1, DNAH14, RIF1, MYO10, CUBN, ARL6, NAA16, TRPV1, TIMELESS, FUT3, SEC23A, SLC22A6, TRIM7, KALRN, TTLL13, WDR7, SLC4A1AP, RAB26,
MMP16, BAZ2A, DYRK1A, LGALS3BP, RPA1, OPN1MW, PLEKHA3, AP4S1, ULK1, PILRA, KIF16B, RAP1GAP2, HNRNPCL1, ITGBL1, CSRP3, FRMD4A, RAB8A, DHX15, CCDC80, ARHGAP26, KIRREL3, SETX, ZNF511, COL25A1, TMEM207,
IL5RA, SHANK2, OGDH, ZFHX4, ACTR10, WDFY3, PCDHGB4, ADD2, PLEKHH3, PRKG2, ACAT1, PNKP, LRRC7, AGTPBP1, ARHGAP9, GLIS3, TRPV6, S1PR5, PITPNM3, ARHGAP6, VWA2, MZT2A, LUC7L3, CNOT1, TRPM8,
AQP9, KRT79, IL10RB, METTL2A, OIP5, DHTKD1, SMAP1, ERP27, MCTP2, RHOG, OR5H2, STAC2, NR1I2, SLC44A5, MC1R, CABIN1, TWF1, OR4C46, ZNF260, NMRK1, WDR36, UBASH3B, TRPM3, POMGNT1, VRTN,
POM121L4P, NT5C3A, ANAPC10, NOS1, CEL, WDR46, KRTAP10-2, ZNF292, PDZRN4, SERPINB2, ERBIN, HMCN1, SYNE1, SPATA13, RIOK3, TBC1D2, UACA, ZNF624, CORO2A, RGS12, TRPV2, BSN, CRPPA, WSB2, MUC4,
NTF4, SLCO1B3, SKIC2, BHLHE23, DNAH11, SCAF8, STAB1, PDE4DIP, MEF2D, IGLL5, ZNF525, NUP88, PKM, TET3, HELQ, HUNK, CCT8, FNBP1, ABI1, FAM120B, GRM1, RSRC1, GUCY1A2, CAPN9, OR13G1,
ZNF184, SYNJ2, SLC12A4, ZNF43, COQ10B, PCDHGA11, CACNA1H, HCAR2, NUP214, ITPR3, HNRNPM, OR1N1, NUP205, ACSM2B, TEKT4, FCRL2, EDEM3, ADAMTS20, ATXN3, CRTAP, GPAT2, TLE2, CEP295, ZNF716, SASH1,
CCDC66, ZFR2, CHL1, DST, NDUFAF2, SLC71A2, LGI3, ADAM18, STXBP5L, ATP5F1A, CFAP92, NR2F2, NAMPTP1, TSPAN4, NEXN, RYR2, PRG4, HK1, ABLIM3, AFF2, ANKUB1, COL4A1, TRUB1, APLNR, FRZB,
TBC1D8B, MAPK13, LRRIQ1, OR2T33, ROS1, FBLN2, TPTE2, ELF3, VPS37A, ADAMTS18, MED13, NSUN3, MMRN2, KDM4A, SP140, SLC39A10, IFT70B, SLC38A1, GOLGA8IP, IFT140, NPL, CMYA5, SCN3A, PAX1, FAM114A2,
PDE6C, KCNAB2, ENDOV, KRT23, ABL2, ARPC5L, LINC00207, SSH1, SRSF3, SPTBN1, DDX5, YIPF3, SLC12A7, KHDRBS3, PCDHA12, PCNT, ZNF730, RYR3, ARID1B, AMER3, SHC3, FAM149A, NFATC1, TOPBP1, ACCS,
C2CD3, BIRC6, KRTAP4-9, CPSF3, CSGALNACT1, ZNF383, PXDNL, RASL10B, ZNF423, TROAP, GRAMD2B, SEMG1, KCTD11, TTC21A, DYNC2H1, D2HGDH, HOMEZ, FAT2, MIS18BP1, COL4A6, MYO18A, ADGRG3, ZSCAN21, SRP68, KIF4A,
ADGRF2P, NOP14, KRTAP4-7, FBN2, TXNDC2, H1-10, TAS2R20, CDK13, PDCD6IP, SACS, TSC1, WNK1, CNST, MXRA7, ZNF536, WAPL, NEXMIF, LRP1B, ZNF419, RANBP9, SPATA17, CSPG4
